Organism: Homo sapiens
Source: Enrichr library Rummagene kinases
Set type: gene sets mined from supplementary tables of open-access papers
Resource: https://rummagene.com/

Genes (43):
ADGRA2, FGFR4, FH, FLCN, FLT1, FLT3, FLT4, FOXA1, FOXL2, FOXO1, FOXP1, FRS2, FUBP1, FYN, GABRA6, GATA1, GATA2, GATA3, GATA4, GATA6, GID4, GLI1, GNA11, GNA13, GNAQ,
GNAS, GPS2, GREM1, GRIN2A, GRM3, GSK3B, GSTP1, H1-2, H2BC5, H3-3A, H3-5, H3C13, H3C14, H3C15, H3C2, HDAC1, HERC1, HGF

Gene set: PMC8712938-DataSheet 1.docx-0-FGFR3 FGFR3
Study: PMC8712938
